TG(22:1(13Z)/18:2(9Z,12Z)/22:2(13Z,16Z))
Homo sapiens, Harmonizome dataset HMDB Metabolites of Enzymes

Link: http://www.hmdb.ca/metabolites/HMDB51670
Set type: metabolite
Association: protein-metabolite associations by manual literature curation
Measurement: association by literature curation

Genes (34):
APOA1, APOA4, APOA5, APOB, APOC3, APOE, CD36, CEL, CES1, CETP, CPT1A, CPT1B, CPT2, DGAT1, DGAT2, LIPA, LIPC, LIPE, LIPF, LIPG, LPL, MGLL, MOGAT1, MOGAT2, MOGAT3,
MTTP, P4HB, PLB1, PNLIP, PNLIPRP1, PNLIPRP2, PNPLA3, PNPLA4, SLC27A1
